# lens dislocation

Organism: Mus musculus
Source: Mouse Genome Informatics, Mammalian Phenotype annotations of single-gene genotypes

partial or complete displacement of the crystalline lens of the eye out of its normal position

Genes whose perturbation gives this phenotype (8):
- Ints15 (integrator complex subunit 15): Ints15<em2Takas>/Ints15<+> PMID:36851842
- T (brachyury, T-box transcription factor T): lr/lr
- Crim1 (cysteine rich transmembrane BMP regulator 1): Crim1<em1(IMPC)Wtsi>/Crim1<em1(IMPC)Wtsi>
- ec: ec/ec PMID:13969965
- Alkbh1 (alkB homolog 1, histone H2A dioxygenase): Alkbh1<tm1Klng>/Alkbh1<tm1Klng> PMID:21072209
- Adamtsl4 (ADAMTS-like 4): Adamtsl4<tvrm267>/Adamtsl4<tvrm267> PMID:26405179
- Ltbp2 (latent transforming growth factor beta binding protein 2): Ltbp2<tm1.2Tynk>/Ltbp2<tm1.2Tynk> PMID:24908666
- Hsf4 (heat shock transcription factor 4): Hsf4<ldis1>/Hsf4<ldis1> PMID:15343150

Identifier: MP:0031428
Synonyms: dislocated lens; dislocated lenses; ectopia lentis; lens displacement
Parent terms: is a abnormal lens topology
